Organism: Bos taurus
Source: Gene Ontology annotations
Aspect: biological process
Evidence codes: IEA electronic annotation; ISS sequence or structural similarity

Genes annotated directly (4):
- SLC3A1 (solute carrier family 3 member 1): involved in, IEA
- CTNS (cystinosin, lysosomal cystine transporter): involved in, ISS
- SLC7A9 (solute carrier family 7 member 9): involved in, IEA
- SLC7A11 (solute carrier family 7 member 11): involved in, IEA

GO term: L-cystine transport
The directed movement of L-cystine (also known as dicysteine) into, out of or within a cell, or between cells, by means of some agent such as a transporter or pore.
Identifier: GO:0015811
Parent terms: is a sulfur amino acid transport; is a neutral amino acid transport; is a L-amino acid transport; is a modified amino acid transport
